bladder disease
Homo sapiens, Rat Genome Database disease ontology annotations

A urinary system disease that is located in the bladder.

Identifier: DOID:365
Synonyms: bladder diseases; urinary bladder disease; urinary bladder diseases
Parent terms: is a urinary system disease
Child terms with annotated genes: overactive bladder syndrome (13); bladder exstrophy (3); congenital megabladder (1); bladder diverticulum (4); bladder calculus (1); neurogenic bladder (17); urinary schistosomiasis (4); bladder neck obstruction (16); cystitis (57); female stress incontinence (1); Diabetic Cystopathy (3); Cystocele (3); Urinary Bladder Reperfusion Injury (1); Urinary Bladder Neoplasm (4862); cystinuria (6); vesicoureteral reflux (103)
Further genes annotated only to more specific terms: 4988
Evidence codes: EXP inferred from experiment; IMP mutant phenotype; ISO sequence orthology

Genes annotated directly (11):
- CHRM3 (cholinergic receptor muscarinic 3): EXP from CTD PMID:22077972; IMP PMID:17922784
- FGF2 (fibroblast growth factor 2): ISO PMID:17763394
- INS (insulin): EXP from CTD PMID:2055425
- NGF (nerve growth factor): ISO PMID:15448108
- RASSF1 (Ras association domain family member 1): EXP from CTD PMID:23527093
- RGS2 (regulator of G protein signaling 2): treatment, ISO PMID:19689474
- RGS3 (regulator of G protein signaling 3): treatment, ISO PMID:19689474
- RGS4 (regulator of G protein signaling 4): treatment, ISO PMID:19689474
- SLC18A3 (solute carrier family 18 member A3): ISO PMID:17229408
- TIMP3 (TIMP metallopeptidase inhibitor 3): EXP from CTD PMID:23527093
- VIP (vasoactive intestinal peptide): EXP from CTD PMID:18299998
